Organism: Homo sapiens
Source: Harmonizome dataset GeneRIF Biological Term Annotations
Set type: biological term
Association: gene-biological term associations from literature-supported statements describing functions of genes
Measurement: association by literature curation

Genes (7):
APLNR, EIF2AK4, ERG, IL1B, MBL2, SLC6A4, SP110

Gene list: venoocclusive
